SBK1 (Homo sapiens): relations recorded in curated interaction databases

SBK1 interacts with FCHSD1 (BioGRID) [PMID 19041431]; FTL (BioGRID) [PMID 33961781]; GFER (BioGRID) [PMID 33961781]; HNRNPL (BioGRID) [PMID 28611215]; PACSIN2 (BioGRID) [PMID 19041431]; PACSIN3 (BioGRID) [PMID 19041431]; PPM1G (BioGRID) [PMID 26344197]; SRPK2 (BioGRID) [PMID 26167880]; TRIP10 (BioGRID) [PMID 19041431]; YTHDF1 (BioGRID) [PMID 33961781].